Compound: MEGLUTOL
Species: Homo sapiens
Database: Probes & Drugs

Targets (4):
- ADRA1A (adrenoceptor alpha 1A): cellular pActivity 4.75
- CHRM1 (cholinergic receptor muscarinic 1): cellular pActivity 5.01
- HMGCR (3-hydroxy-3-methylglutaryl-CoA reductase): inhibitor; biochemical pActivity 6.52
- TBXA2R (thromboxane A2 receptor): cellular pActivity 4.86
